cytokine receptor binding
Danio rerio, Gene Ontology annotations

Binding to a cytokine receptor.

Identifier: GO:0005126
Synonyms: hematopoietin/interferon-class (D200-domain) cytokine receptor binding
Parent terms: is a signaling receptor binding
Child terms with annotated genes: ciliary neurotrophic factor receptor binding (1); erythropoietin receptor binding (2); growth hormone receptor binding (3); type II interferon receptor binding (1); interleukin-12 receptor binding (1); interleukin-1 receptor binding (1); transforming growth factor beta receptor binding (4); neurotrophin receptor binding (1); vascular endothelial growth factor receptor binding (2); tumor necrosis factor receptor superfamily binding (14); chemokine receptor binding (33); interleukin-27 receptor binding (1)
Aspect: molecular function
Evidence codes: IBA biological aspect of ancestor; IEA electronic annotation

Genes annotated directly (1):
- socs2 (suppressor of cytokine signaling 2): enables, IBA

Genes annotated directly: enables, IEA (5):
ifnphi1 ifnphi3 ifnu il15l il2

Further genes annotated to more specific terms (64):
- ccl19a.2 (C-C motif chemokine ligand 19a, tandem duplicate 2)
- ccl19b (C-C motif chemokine ligand 19b)
- ccl20a.4 (C-C motif chemokine ligand 20a, duplicate 4)
- ccl20l (C-C motif chemokine ligand 20-like)
- ccl25a (C-C motif chemokine ligand 25a)
- ccl25b (C-C motif chemokine ligand 25b)
- ccl27a (C-C motif chemokine ligand 27a)
- ccl32b.3 (chemokine (C-C motif) ligand 32b, duplicate 3)
- ccl33.2 (chemokine (C-C motif) ligand 33, duplicate 2)
- ccl33.3 (chemokine (C-C motif) ligand 33, duplicate 3)
- ccl34b.1 (chemokine (C-C motif) ligand 34b, duplicate 1)
- ccl34b.4 (chemokine (C-C motif) ligand 34b, duplicate 4)
- ccl34b.8 (chemokine (C-C motif) ligand 34b, duplicate 8)
- ccl36.1 (chemokine (C-C motif) ligand 36, duplicate 1)
- ccl38.1 (chemokine (C-C motif) ligand 38, duplicate 1)
- ccl38a.3 (chemokine (C-C motif) ligand 38, duplicate 3)
- ccl38a.4 (chemokine (C-C motif) ligand 38, duplicate 4)
- ccl38a.5 (chemokine (C-C motif) ligand 38, duplicate 5)
- ccl39.2 (chemokine (C-C motif) ligand 39, duplicate 2)
- ccl39.6 (chemokine (C-C motif) ligand 39, duplicate 6)
- cd40lg (CD40 ligand)
- cntf (ciliary neurotrophic factor)
- cxcl-c13b (CXC chemokine 13b)
- cxcl11.1 (C-X-C motif chemokine ligand 11, tandem duplicate 1)
- cxcl11.3 (C-X-C motif chemokine ligand 11, tandem duplicate 3)
- cxcl11.4 (C-X-C motif chemokine ligand 11, tandem duplicate 4)
- cxcl11.6 (C-X-C motif chemokine ligand 11, tandem duplicate 6)
- cxcl11.7 (C-X-C motif chemokine ligand 11, tandem duplicate 7)
- cxcl11.8 (C-X-C motif chemokine ligand 11, tandem duplicate 8)
- cxcl13 (C-X-C motif chemokine ligand 13)
- cxcl18a.1 (chemokine (C-X-C motif) ligand 18a, duplicate 1)
- cxcl8a (C-X-C motif chemokine ligand 8a)
- cxcl8b.1 (C-X-C motif chemokine ligand 8b, tandem duplicate 1)
- cxl34c (CX chemokine ligand 34c)
- eng (endoglin)
- epoa (erythropoietin a)
- epob (erythropoietin b)
- fadd (Fas associated via death domain)
- ifng1r (interferon gamma related)
- il12rb1 (interleukin 12 receptor subunit beta 1)
- il1b (interleukin 1, beta)
- jak1 (Janus kinase 1)
- jak3 (Janus kinase 3 (a protein tyrosine kinase, leukocyte))
- lta (lymphotoxin alpha (TNF superfamily, member 1))
- nes (nestin)
- ntf3 (neurotrophin 3)
- pdcl3 (phosducin-like 3)
- si:ch211-158d24.4 (si:ch211-158d24.4)
- si:dkey-220k22.3 (si:dkey-220k22.3)
- tgfb3 (transforming growth factor, beta 3)
- tgfb5 (transforming growth factor, beta 5)
- tgfbr2l (transforming growth factor beta receptor-like)
- tnfb (tumor necrosis factor b (TNF superfamily, member 2))
- tnfsf11 (TNF superfamily member 11)
- tnfsf13 (TNF superfamily member 13)
- tnfsf14b (TNF superfamily member 14b)
- traf1 (TNF receptor-associated factor 1)
- traf2a (Tnf receptor-associated factor 2a)
- traf2b (Tnf receptor-associated factor 2b)
- traf5 (Tnf receptor-associated factor 5)
- traf6 (TNF receptor-associated factor 6)
- tyk2 (tyrosine kinase 2)
- vegfaa (vascular endothelial growth factor Aa)
- zmp:0000001127 (zmp:0000001127)
